Organism: Homo sapiens
Source: Enrichr library Rummagene signatures
Set type: gene sets mined from supplementary tables of open-access papers
Resource: https://rummagene.com/

Labelled up (723):
ABCA1, ABCA4, ABCA7, ABHD3, ABLIM1, ABLIM2, ACE, ACP3, ACSS1, ACTA1, ACTC1, ACTG2, ACTN2, ADAMTS15, ADAMTS2, ADAMTS3, ADAMTS7, ADAMTSL3, ADAP2, ADCY2, ADCY8, ADCYAP1R1, ADGRL4, ADM, ADPRHL1,
ADRA1A, ADRA1D, AFAP1L1, AGBL1, AGBL3, AGRP, AIF1L, AIRE, ALDH1A2, ALPK2, ALPK3, AMPD1, AMY1A, AMY1B, AMY1C, AMY2A, AMY2B, ANGPT1, ANGPT2, ANKEF1, ANO1, ANO4, ANXA1, AOC1, APLNR,
APOA1, APOBEC2, APOLD1, AQP1, AQP4, AQP8, ARHGAP22, ARHGAP25, ARHGDIG, ARHGEF17, ARHGEF33, ARHGEF37, ARHGEF4, ARR3, ARSJ, ASB12, ASB15, ASB2, ASPA, ATP1B4, ATP2B2, ATP4B, ATRNL1, B3GALT5, B3GAT2,
B4GALNT3, BAALC, BAAT, BAMBI, BCL11A, BDH2, BDNF, BEST1, BIK, BMP2, BMP4, BMPER, BNC1, BTNL2, C1QTNF12, C7, C8B, CA14, CA2, CA3, CA8, CACNA1C, CACNA2D2, CACNB1, CACNG1,
CAMK4, CAP2, CAPN6, CARD10, CARD11, CARMIL3, CASR, CAVIN3, CBLN1, CBLN2, CCBE1, CCDC181, CCDC198, CCDC33, CCDC80, CCM2L, CCN4, CD34, CD93, CDH5, CDH8, CEMIP, CFAP73, CFAP90, CHGB,
CHRM3, CHRNA6, CIDEA, CIDEC, CILP, CLDN11, CLIC5, CLMN, CNKSR1, CNNM1, CNP, COL12A1, COL13A1, COL15A1, COL19A1, COL22A1, COL23A1, COL24A1, COL3A1, COL4A4, COL8A1, COLEC11, CPEB3, CPLX1, CPM,
CPS1, CPXM2, CRB1, CRB2, CRLF1, CRYBA2, CSMD3, CSRP1, CSRP2, CSRP3, CTHRC1, CTNNA3, CX3CL1, CYGB, CYP11A1, CYP17A1, CYP26A1, CYP2R1, DAB2, DACT1, DCN, DDC, DENND2D, DENND4C, DES,
DIPK2B, DIRAS2, DLK1, DLL1, DLL4, DNAH1, DNAH5, DNAJC6, DNASE1L3, DOCK10, DOCK5, DPF3, DPYS, DSCAML1, DSEL, DSP, DUSP16, DUSP26, EBF2, EDN1, EFEMP1, EGFL7, EGFLAM, ELAPOR1, ELAPOR2,
ELMOD1, EMCN, ENPP6, ENTPD1, ENTPD8, EPAS1, EPGN, EPHA3, EPHA6, EPYC, ESAM, ESM1, ESR2, ESYT3, ETNPPL, F2RL2, F8, FAM110C, FAM162B, FAM20A, FAS, FBXO16, FCHSD1, FES, FEV,
FGF13, FGFRL1, FHL1, FIBIN, FKBP1B, FLT1, FLT4, FOXE3, FOXL2, FREM1, FRMD4B, FRMPD3, FSIP1, FXYD6, FXYD6P3, GAB3, GABRB1, GABRG3, GAD2, GAP43, GASK1B, GATA2, GATA4, GATA5, GATA6,
GCHFR, GDPGP1, GFRA4, GGT5, GHDC, GJA4, GJD4, GNG10, GP5, GPAT2, GPC3, GPR143, GPR146, GPR88, GPX3, GRAP, GRAPL, GRHL3, GRIFIN, GRIK3, GRIN3A, GSC, GSTT1, GUCY2C, GYS2,
GZMA, HAND1, HAVCR1, HCN4, HEPACAM, HGFAC, HHATL, HHEX, HK3, HLX, HNF4G, HOXA3, HPSE, HPSE2, HPX, HRG, HRH2, HS3ST2, HSBP1L1, HSD17B2, HSPB1, HSPB7, HSPB8, HTR2C, HTR4,
IFI27, IFI27L1, IFI27L2, IFI30, IGFBP2, IGSF5, IKBKE, IL13RA1, IL13RA2, IL18R1, IL1R2, IL1RAPL2, IL34, IMPG2, INF2, INHBA, INHBB, INSYN1, IPCEF1, IRX6, ISL1, ISLR2, ITGB1BP2, ITPRID2, JCAD,
KAT2B, KAZALD1, KCNE3, KCNE4, KCNH5, KCNIP1, KCNJ16, KCNJ2, KCNS3, KCNV1, KCTD14, KDR, KIAA1217, KIF26A, KIF3C, KITLG, KLB, KLF2, KLHL31, KLHL32, KLHL4, KLHL6, KRT8, KYNU, LAMA4,
LAMC3, LAPTM4B, LDB3, LEKR1, LGALS1, LHX2, LHX9, LIX1, LMO2, LMO7, LMOD1, LMOD2, LMOD3, LMTK1, LOXL4, LRRC2, LRRC4C, LRRC56, LRTM2, LUM, LUZP2, LY86, LYPD2, MAB21L3, MACC1,
MAL, MALRD1, MAML3, MAOA, MAP3K7CL, MAP3K8, MAPK13, MB, MBL2, MECOM, MEF2D, MELTF, MGAT4C, MICAL2, MID1, MMP11, MMP2, MOV10, MPPED2, MROH1, MROH8, MSANTD1, MSC, MSS51, MT4,
MTTP, MUC4, MUSTN1, MYBPC3, MYCT1, MYF5, MYF6, MYH13, MYH14, MYL1, MYL2, MYL3, MYLK2, MYO15A, MYO3A, MYOCD, MYOD1, MYOM1, MYOM2, MYOM3, MYPN, MYRF, NALCN, NAV3, NCF2,
NDNF, NEXN, NHS, NHSL2, NIBAN1, NKX2-5, NKX2-6, NMNAT3, NPAS2, NPL, NPTX2, NPY, NRG1, NRK, NRP1, NRSN1, NRXN3, NSUN7, NTMT2, NTN4, NTNG2, NUAK1, NUP210, NXPH2, OBSCN,
OLFML2B, OR5AS1, OSGIN1, OTOA, OTOP1, OTULINL, P2RX3, P2RX6, PALM2AKAP2, PAMR1, PARM1, PCDH10, PCDH15, PCDH8, PCSK2, PDE10A, PDE11A, PDE3A, PDGFB, PDIA2, PDLIM1, PDZD7, PDZRN3, PEX5L, PGC,
PHKA2, PIGG, PIK3AP1, PIK3R5, PITX1, PITX2, PKP2, PLA1A, PLAAT1, PLAU, PLB1, PLCD4, PLD5, PLEKHH1, PLN, PLVAP, PMP22, POPDC1, POPDC2, POPDC3, POU1F1, POU2F3, PPARA, PPARGC1A, PPEF1,
PPFIA2, PPM1H, PPP1R1B, PPP2R2B, PRDM6, PRKCH, PRKCQ, PROC, PROCR, PROK1, PROKR2, PROM1, PROZ, PRPS2, PRR16, PRSS23, PRX, PTPRU, PTPRZ1, QRFPR, RAB11FIP5, RAC2, RAMP2, RAPSN, RASGRP1,
RASSF5, RASSF6, RASSF9, RBM20, RBM24, RBM46, RBM47, RBPMS2, RCAN2, RCSD1, RD3L, RDH10, RELL2, REM1, REPS2, RERGL, RET, REV3L, RGS4, RGS6, RHOC, RHOF, RIBC2, RIN3, RNF213,
ROBO3, RPS6KB2, RS1, RSPH3, RSPH9, RYR2, S100A11, SCARF1, SCG2, SCN5A, SCTR, SDCBP2, SDK1, SELENBP1, SEMA3C, SEMA4G, SERPINF2, SERPINI1, SFXN3, SH2B2, SH2D4A, SH3BGR, SH3BGRL2, SH3GL3, SH3TC1,
SH3TC2, SHISA2, SHISAL1, SIDT1, SIGIRR, SIK1, SIM2, SIX1, SLC12A8, SLC16A12, SLC18A2, SLC1A2, SLC28A3, SLC38A6, SLC39A14, SLC44A3, SLC46A1, SLC47A1, SLC47A2, SLC6A19, SLC6A6, SLC6A7, SLC8A1, SLCO3A1, SMAD6,
SMARCA4, SMPX, SMYD1, SNAP25, SNTB1, SNTG2, SOCS3, SOD3, SORBS1, SOX18, SPHKAP, SPINK4, SPINK7, SPNS2, SPOCK1, SPRY3, SPTBN5, SRD5A2, SSPN, STAB2, STC2, STRA8, SULT1E1, SVEP1, SVOPL,
SYK, SYN2, SYNC, SYNJ2, SYNPO2, SYNPO2L, SYT2, TACR3, TAGAP, TAGLN, TBX20, TBX3, TBXA2R, TC2N, TCF21, TECRL, TEK, TEKT5, TESC, TET3, TEX14, TEX55, TFPI, TFPI2, TGFB2,
TGFBR2, THSD1, THSD7A, THY1, TIE1, TIFA, TINAGL1, TLE5, TLX1, TMCC3, TMEM100, TMEM196, TMEM268, TMEM37, TMEM61, TMEM82, TMOD1, TMTC4, TNFAIP2, TNFRSF8, TNN, TNNC1, TNNC2, TNNI1, TNNT2,
TOB2, TOPAZ1, TOR4A, TOX2, TRABD2B, TRHDE, TRIB1, TRIM2, TRIM27, TRIM55, TRPC5, TRPM1, TSHZ2, TSPAN15, TSPAN18, TSPO2, TTC36, TTC9, TTLL2, TTN, TUFT1, UBXN11, UNC45B, UNC93A, UPP1,
UTS2R, VEPH1, VGLL1, VIP, VIT, VSIG4, VSIR, VWA2, VWC2L, WBP1L, WFDC2, WIPF3, WNK2, WNT11, WNT2B, WNT5B, WSCD1, XIRP1, XYLT1, ZBTB38, ZBTB6, ZNF385B, ZP3

Gene list: PMC5728719-elife-28415-fig4-data1.xlsx-DEG Info Trailblazer Up txt-Name
Study: PMC5728719
